# normal Golgi apparatus morphology

Organism: Schizosaccharomyces pombe
Source: PomBase single-locus phenotype annotations

A physical cellular phenotype observed in the vegetative growth phase of the life cycle in which the size, shape, and structure the Golgi apparatus is normal.

Genes whose perturbation gives this phenotype (1):
- SPOM_SPAP27G11.12 (uncharacterized protein): hid3delta (deletion, microscopy) PMID:40899782

Identifier: FYPO:0002715
Synonyms: normal Golgi apparatus morphology during vegetative growth; normal Golgi morphology
Parent terms: is a normal subcellular component during vegetative growth
